Organism: Homo sapiens
Source: miEAA, NPInter mature

microRNAs (3):
hsa-miR-18a-3p, hsa-miR-18b-5p, hsa-miR-4735-5p

microRNA set: NONHSAG045003
